Organism: Homo sapiens
Source: miEAA, NPInter mature

microRNAs (56):
hsa-miR-129-2-3p, hsa-miR-924, hsa-miR-140-3p, hsa-miR-15a-3p, hsa-miR-1827, hsa-miR-3128, hsa-miR-1178-3p, hsa-miR-4254, hsa-miR-570-3p, hsa-miR-155-3p, hsa-miR-939-5p, hsa-miR-1252-5p, hsa-miR-3138, hsa-miR-320e, hsa-miR-330-3p, hsa-miR-214-3p, hsa-miR-16-1-3p, hsa-miR-4271, hsa-miR-202-3p, hsa-miR-424-3p, hsa-miR-1277-3p, hsa-miR-1304-5p, hsa-miR-15b-3p, hsa-miR-194-3p, hsa-miR-128-3p,
hsa-miR-183-3p, hsa-miR-3148, hsa-miR-1248, hsa-miR-146b-3p, hsa-miR-1233-3p, hsa-miR-195-3p, hsa-miR-146a-3p, hsa-miR-326, hsa-miR-1231, hsa-miR-548s, hsa-miR-6838-5p, hsa-miR-150-3p, hsa-miR-3116, hsa-miR-551b-3p, hsa-miR-4306, hsa-miR-185-3p, hsa-miR-377-3p, hsa-miR-342-3p, hsa-miR-431-3p, hsa-miR-654-3p, hsa-miR-432-3p, hsa-miR-3185, hsa-miR-129-1-3p, hsa-miR-890, hsa-miR-338-3p,
hsa-miR-541-3p, hsa-miR-623, hsa-miR-583, hsa-miR-614, hsa-miR-497-3p, hsa-miR-3163

microRNA set: C14orf1
